# small-subunit processome

Organism: Candidozyma auris
Source: Gene Ontology annotations
Aspect: cellular component
Evidence codes: IEA electronic annotation

A large ribonucleoprotein complex that is an early preribosomal complex. In S. cerevisiae, it has a size of 80S and consists of the 35S pre-rRNA, early-associating ribosomal proteins most of which are part of the small ribosomal subunit, the U3 snoRNA and associated proteins.

Genes annotated directly: part of, IEA (5):
- CJI97_003052
- CJI97_003714
- CJI97_004626
- CJI97_002326
- CJI97_004950

Identifier: GO:0032040
Synonyms: small subunit processome; SSU processome
Parent terms: is a preribosome; is a nuclear protein-containing complex; part of nucleolus
